Disease: Axenfeld-Rieger syndrome type 3
Species: Danio rerio
Database: Alliance of Genome Resources disease annotations
Description: An Axenfeld-Rieger characterized by an anteriorly displaced Schwalbe line, the presence of another ocular anomaly (hypoplasia of iris stroma, corectopia, or iridocorneal adhesions), and nonocular anomalies including maxillary hypoplasia, hypodontia, microdontia, protuberant periumbilical skin, sensorineural hearing loss, and congenital cardiac or renal anomalies syndrome that has material basis in heterozygous mutation in the FOXC1 gene on chromosome 6p25.
Identifier: DOID:0110122
Synonyms: anterior chamber cleavage syndrome; anterior segment mesenchymal dysgenesis; Axenfeld-Rieger anomaly with cardiac defects and/or sensorineural hearing loss; RIEG3; Rieger syndrome type 3
Parent terms: is a Axenfeld-Rieger syndrome
Evidence codes: IEA electronic annotation

Associated genes (3):
- bmp4 (bone morphogenetic protein 4): implicated via orthology, IEA based on Bmp4 (Mmu)
- foxc1a (forkhead box C1a): implicated via orthology, IEA based on FOXC1 (Hsa)
- foxc1b (forkhead box C1b): implicated via orthology, IEA based on FOXC1 (Hsa)
